GO term: glutathione biosynthetic process
Species: Canis lupus familiaris
Database: Gene Ontology annotations
Description: The chemical reactions and pathways resulting in the formation of glutathione, the tripeptide glutamylcysteinylglycine, which acts as a coenzyme for some enzymes and as an antioxidant in the protection of sulfhydryl groups in enzymes and other proteins.
Identifier: GO:0006750
Synonyms: glutathione anabolism; glutathione biosynthesis; glutathione formation; glutathione synthesis
Parent terms: is a glutathione metabolic process; is a nonribosomal peptide biosynthetic process; is a modified amino acid biosynthetic process; is a sulfur compound biosynthetic process
Aspect: biological process
Evidence codes: IBA biological aspect of ancestor; IEA electronic annotation

Genes annotated directly (5):
- GCLC (glutamate-cysteine ligase catalytic subunit): involved in, IEA; IBA
- GCLM (glutamate-cysteine ligase modifier subunit): involved in, IEA
- GSS (glutathione synthetase): involved in, IEA; IBA
- MGST2 (microsomal glutathione S-transferase 2): involved in, IEA
- SLC1A1 (solute carrier family 1 member 1): involved in, IEA
